microRNA set: C1qbp
Species: Mus musculus
Database: miEAA, miRTarBase mature

microRNAs (1):
mmu-miR-375-3p
